# 20686847-Table2

Organism: Homo sapiens
Source: Harmonizome dataset GeneSigDB Published Gene Signatures
Set type: PubMedID
Association: gene-PubMedID associations by PubMedID of publication reporting gene signature
Measurement: association by data aggregation

Genes (19):
ACSL5, DGAT1, S100A6, KLK10, ETV4, AGPAT2, MDK, PLCB3, EPHB4, FZD7, TP53I11, AGR3, LGALS4, CTSA, ETHE1, S100A10, BGN, ANXA2, CDH17

Study: PMID:20686847
Link: http://genesigdb.org/genesigdb/signaturedetail.jsp?signatureId=20686847-Table2
